Organism: Mus musculus
Source: miEAA, miRPathDB GO Biological process mature

microRNAs (5):
mmu-miR-151-3p, mmu-miR-1a-3p, mmu-miR-206-3p, mmu-miR-378b, mmu-miR-463-3p

microRNA set: regulation of gluconeogenesis
